cytolytic granule
Mus musculus, Gene Ontology annotations

A specialized secretory lysosome that is present in cells with cytolytic capability such as cytotoxic T lymphocytes and natural killer cells. Cytolytic granules mediate the storage and regulated excretion of lytic molecules for killing of target cells.

Identifier: GO:0044194
Parent terms: is a lysosome
Child terms with annotated genes: cytolytic granule membrane (5)
Aspect: cellular component
Evidence codes: EXP inferred from experiment; IBA biological aspect of ancestor; IDA direct assay; IEA electronic annotation; ISO sequence orthology; ISS sequence or structural similarity

Genes annotated directly (22):
- Calr (calreticulin): located in, EXP PMID:8418194; IEA; ISO
- Calr4 (calreticulin 4): located in, IEA
- Elane (elastase, neutrophil expressed): located in, IEA
- Gzma (granzyme A): located in, IDA PMID:3555842
- Gzmb (granzyme B): located in, IDA (part of natural killer cell) PMID:19915045; IDA PMID:3555842; ISS; IEA; 1 more
- Gzmc (granzyme C): located in, EXP PMID:3555842; IEA; ISO
- Gzmd (granzyme D): located in, IDA PMID:3555842; IEA; ISO
- Gzme (granzyme E): located in, EXP PMID:3555842; IEA; ISO
- Gzmf (granzyme F): located in, IDA PMID:3555842; IEA; ISO
- Gzmg (granzyme G): located in, EXP PMID:2611223; IEA; ISO
- Gzmn (granzyme N): located in, ISO
- Lamp1 (lysosomal-associated membrane protein 1): located in, IDA (part of natural killer cell) PMID:19915045; IDA PMID:32839608
- Mpo (myeloperoxidase): located in, IEA
- Nkg7 (natural killer cell group 7 sequence): located in, IDA PMID:32839608; IEA
- Prf1 (perforin 1 (pore forming protein)): located in, IDA (part of natural killer cell) PMID:19915045; EXP PMID:2040805; IDA PMID:8164737; ISS; 2 more
- Rnf19b (ring finger protein 19B): is active in, IBA | located in, IDA (part of natural killer cell) PMID:19915045
- Serpinb1a (serine (or cysteine) peptidase inhibitor, clade B, member 1a): located in, ISS; IEA; ISO
- Serpinb1b (serine (or cysteine) peptidase inhibitor, clade B, member 1b): located in, ISO
- Serpinb1c (serine (or cysteine) peptidase inhibitor, clade B, member 1c): located in, ISO
- Srgn (serglycin): located in, ISS; IEA; ISO
- Stxbp2 (syntaxin binding protein 2): located in, IEA; ISO
- Tial1 (Tia1 cytotoxic granule-associated RNA binding protein-like 1): located in, ISS; IEA; ISO

Further genes annotated to more specific terms (2):
- Arl8b (ADP-ribosylation factor-like 8B)
- Kif5b (kinesin family member 5B)
